Organism: Homo sapiens
Source: Harmonizome dataset COSMIC Cell Line Gene CNV Profiles
Set type: cell line
Association: gene-cell line associations by copy number variation of gene across cell lines
Measurement: copy number variation by microarray

Low copy number (3):
- HIF1A (hypoxia inducible factor 1 subunit alpha)
- SPATA31A6 (SPATA31 subfamily A member 6)
- CNTNAP3B (contactin associated protein family member 3B)

Gene set: KMRC-1
cell line derived from kidney (Cancer Cell Line Encyclopedia)
